Organism: Rattus norvegicus
Source: Alliance of Genome Resources disease annotations
Evidence codes: IEA electronic annotation

Associated genes (1):
- Hcn1 (hyperpolarization-activated cyclic nucleotide-gated potassium channel 1): implicated via orthology, IEA based on HCN1 (Hsa)

Disease: generalized epilepsy with febrile seizures plus 10
A generalized epilepsy with febrile seizures plus that has material basis in heterozygous mutation in HCN1 on chromosome 5p12.
Identifier: DOID:0111296
Synonyms: GEFS+10; GEFS+, type 10; GEFSP10; generalised epilepsy with febrile seizures plus 10; generalised epilepsy with febrile seizures plus type 10; generalized epilepsy with febrile seizures plus, type 10
Parent terms: is a generalized epilepsy with febrile seizures plus
